GO term: positive regulation of B cell receptor signaling pathway
Species: Bos taurus
Database: Gene Ontology annotations
Description: Any process that activates or increases the frequency, rate or extent of signaling pathways initiated by the cross-linking of an antigen receptor on a B cell.
Identifier: GO:0050861
Synonyms: positive regulation of B cell receptor signalling pathway; positive regulation of B lymphocyte receptor signaling pathway; positive regulation of B lymphocyte receptor signalling pathway; positive regulation of B-cell receptor signaling pathway; positive regulation of B-cell receptor signalling pathway; positive regulation of B-lymphocyte receptor signaling pathway
Parent terms: is a regulation of B cell receptor signaling pathway; is a positive regulation of antigen receptor-mediated signaling pathway
Regulates: positively regulates B cell receptor signaling pathway
Aspect: biological process
Evidence codes: IEA electronic annotation; ISS sequence or structural similarity

Genes annotated directly (3):
- CD81 (CD81 molecule): involved in, ISS
- PRKCH (protein kinase C eta): involved in, IEA
- NFAM1 (NFAT activating protein with ITAM motif 1): involved in, IEA
